Compound: bacteriochlorophyll a
Species: Homo sapiens
Database: DSigDB
Evidence: text mining of abstracts

Genes named with it (3):
- BBS9 (Bardet-Biedl syndrome 9): PMID 22843726, 23291882, 22821736, 22611201, 24478211, 23687056
- LHX2 (LIM homeobox 2): PMID 20408539, 21630650, 22375881, 23570515, 22659401
- PLOD1 (procollagen-lysine,2-oxoglutarate 5-dioxygenase 1): PMID 22239547, 20408539, 21630650, 22375881, 23837465, 24131108
